Structure: R9_hyp
Species: Caenorhabditis elegans
Database: WormBase anatomy annotations
Description: Male sensory ray 9 hypodermal cell, fuses with hypodermal syncytium
Identifier: WBbt:0004789
Parent terms: is a hyp7 precursor cell

Genes expressed here (5):
- plx-1 (Sema domain-containing protein): WBPaper00005257; WBPaper00013415
- smp-2 (Sema domain-containing protein): uncertain, WBPaper00005258
- eff-1 (Protein kinase domain-containing protein): WBPaper00005122
- dpy-11 (Thioredoxin-related transmembrane protein 1): WBPaper00005177
- mab-20 (Semaphorin-2A): WBPaper00003939
